Organism: Saccharomyces cerevisiae S288C
Source: Gene Ontology annotations
Aspect: biological process
Evidence codes: IBA biological aspect of ancestor; IEA electronic annotation; IGI genetic interaction; IMP mutant phenotype

Genes annotated directly (10):
- CDC28 (cyclin-dependent serine/threonine-protein kinase CDC28): involved in, IMP (has input DNA2) PMID:21841787
- CHD1 (chromatin-remodeling ATPase CHD1): involved in, IMP (part of double-strand break repair via homologous recombination) PMID:34520455
- DIN7 (exodeoxyribonuclease DIN7): involved in, IBA
- DNA2 (bifunctional ATP-dependent DNA helicase/ssDNA endodeoxyribonuclease DNA2): involved in, IMP PMID:18805091; IGI with EXO1 PMID:21841787; IMP PMID:21841787
- EXO1 (Rad2 family nuclease EXO1): involved in, IGI with TEL1 PMID:17347674; IMP PMID:17347674; IGI with SGS1 PMID:18805091; IGI with DNA2 PMID:21841787; 1 more
- FUN30 (DNA-dependent ATPase FUN30): involved in, IMP PMID:22960743; IMP PMID:22960744; IMP PMID:41630098; IBA
- MRE11 (MRX complex nuclease subunit): involved in, IMP PMID:23080121
- RIF1 (DNA-binding protein RIF1): involved in, IMP (happens during G1 phase) PMID:24692507; IMP (happens during G2 phase) PMID:24692507
- SAE2 (ssDNA endodeoxyribonuclease SAE2): involved in, IGI with RAD51 PMID:18806779; IGI with EXO1 PMID:18806779; IMP PMID:26490958
- SGS1 (ATP-dependent DNA helicase SGS1): involved in, IMP PMID:18805091; IGI with RAD51 PMID:18806779; IGI with EXO1 PMID:18806779; IEA

Further genes annotated to more specific terms (1):
- SPO11 (DNA topoisomerase (ATP-hydrolyzing))

GO term: DNA double-strand break processing
The 5' to 3' exonucleolytic resection of the DNA at the site of the break to form a 3' single-strand DNA overhang.
Identifier: GO:0000729
Parent terms: is a DNA metabolic process; part of double-strand break repair
Child terms with annotated genes: meiotic DNA double-strand break processing (7); DNA double-strand break processing involved in repair via synthesis-dependent strand annealing (2)
